Ocular Hypertension
Homo sapiens, DisGeNET, all sources

UMLS: C0028840
Class: Disease or Syndrome

Score 0.3 or more (4):
MYOC, NR3C1, DDIT3, MMP1

Score 0.1 to 0.3 (30):
- OPA1 (OPA1 mitochondrial dynamin like GTPase)
- APOA1 (apolipoprotein A1)
- FAS (Fas cell surface death receptor)
- BCL2L1 (BCL2 like 1)
- C1QB (complement C1q B chain)
- C3 (complement C3)
- CRYAA (crystallin alpha A)
- CRYBA1 (crystallin beta A1)
- GLI1 (GLI family zinc finger 1)
- MMP2 (matrix metallopeptidase 2)
- MMP9 (matrix metallopeptidase 9)
- ACSM3 (acyl-CoA synthetase medium chain family member 3)
- SHH (sonic hedgehog signaling molecule)
- SMO (smoothened, frizzled class receptor)
- SOD1 (superoxide dismutase 1)
- TPI1 (triosephosphate isomerase 1)
- CYP1B1 (cytochrome P450 family 1 subfamily B member 1)
- FOXE3 (forkhead box E3)
- GNA11 (G protein subunit alpha 11)
- GNAQ (G protein subunit alpha q)
- HLA-A (major histocompatibility complex, class I, A)
- HMX1 (H6 family homeobox 1)
- LTBP2 (latent transforming growth factor beta binding protein 2)
- PITX3 (paired like homeodomain 3)
- TEK (TEK receptor tyrosine kinase)
- BAP1 (BRCA1 associated deubiquitinase 1)
- SF3B1 (splicing factor 3b subunit 1)
- CYSLTR2 (cysteinyl leukotriene receptor 2)
- ASB10 (ankyrin repeat and SOCS box containing 10)
- ADAMTS17 (ADAM metallopeptidase with thrombospondin type 1 motif 17)

Score below 0.1, mostly text-mined (69):
- TGFB2 (transforming growth factor beta 2)
- POU4F1 (POU class 4 homeobox 1)
- ADRB2 (adrenoceptor beta 2)
- BAK1 (BCL2 antagonist/killer 1)
- BDNF (brain derived neurotrophic factor)
- CCN2 (cellular communication network factor 2)
- GHSR (growth hormone secretagogue receptor)
- JUN (Jun proto-oncogene, AP-1 transcription factor subunit)
- TLR4 (toll like receptor 4)
- OPTN (optineurin)
- ALB (albumin)
- AKR1B1 (aldo-keto reductase family 1 member B)
- CCND1 (cyclin D1)
- BMP2 (bone morphogenetic protein 2)
- BMP4 (bone morphogenetic protein 4)
- CA2 (carbonic anhydrase 2)
- CAV1 (caveolin 1)
- CD40 (CD40 molecule)
- CDKN1A (cyclin dependent kinase inhibitor 1A)
- CP (ceruloplasmin)
- EDNRB (endothelin receptor type B)
- FDXR (ferredoxin reductase)
- FKBP4 (FKBP prolyl isomerase 4)
- FKBP5 (FKBP prolyl isomerase 5)
- FOXC1 (forkhead box C1)
- FLT4 (fms related receptor tyrosine kinase 4)
- GFAP (glial fibrillary acidic protein)
- TLX2 (T cell leukemia homeobox 2)
- HTR1A (5-hydroxytryptamine receptor 1A)
- IL1B (interleukin 1 beta)
- LOXL1 (lysyl oxidase like 1)
- NEFH (neurofilament heavy chain)
- NFKB1 (nuclear factor kappa B subunit 1)
- NOS2 (nitric oxide synthase 2)
- PLXNA2 (plexin A2)
- PRKCA (protein kinase C alpha)
- MAP2K1 (mitogen-activated protein kinase kinase 1)
- PTGER2 (prostaglandin E receptor 2)
- PTGFR (prostaglandin F receptor)
- PEX19 (peroxisomal biogenesis factor 19)
- SRSF3 (serine and arginine rich splicing factor 3)
- SPRR2A (small proline rich protein 2A)
- TGM2 (transglutaminase 2)
- THBS1 (thrombospondin 1)
- TP53 (tumor protein p53)
- VEGFA (vascular endothelial growth factor A)
- TNFSF14 (TNF superfamily member 14)
- ALKBH1 (alkB homolog 1, histone H2A dioxygenase)
- ARHGEF7 (Rho guanine nucleotide exchange factor 7)
- PKD2L1 (polycystin 2 like 1, transient receptor potential cation channel)
- MSC (musculin)
- ABCB6 (ATP binding cassette subfamily B member 6 (LAN blood group))
- PART1 (prostate androgen-regulated transcript 1)
- ASCC1 (activating signal cointegrator 1 complex subunit 1)
- MARCHF1 (membrane associated ring-CH-type finger 1)
- SLC12A9 (solute carrier family 12 member 9)
- GPR158 (G protein-coupled receptor 158)
- TRPV4 (transient receptor potential cation channel subfamily V member 4)
- HPSE2 (heparanase 2 (inactive))
- P2RY12 (purinergic receptor P2Y12)
- DCLRE1B (DNA cross-link repair 1B)
- GSDMD (gasdermin D)
- LINGO1 (leucine rich repeat and Ig domain containing 1)
- OPN4 (opsin 4)
- DBA2 (Diamond-Blackfan anemia 2)
- NLRP3 (NLR family pyrin domain containing 3)
- HCG22 (HLA complex group 22)
- NANOS2 (nanos C2HC-type zinc finger 2)
- H3P40 (H3 histone pseudogene 40)
